# Chromosome 8

Organism: Rattus norvegicus
Source: miEAA, miRBase Chromosomes mature

microRNAs (31):
- rno-miR-190a-5p
- rno-miR-34b-3p
- rno-miR-425-3p
- rno-miR-191b
- rno-miR-425-5p
- rno-miR-26a-3p
- rno-miR-34c-3p
- rno-miR-125b-1-3p
- rno-miR-138-1-3p
- rno-miR-6329
- rno-miR-3596a
- rno-let-7g-3p
- rno-miR-190a-3p
- rno-miR-184
- rno-miR-6330
- rno-miR-100-3p
- rno-miR-34b-5p
- rno-miR-628
- rno-let-7g-5p
- rno-miR-138-5p
- rno-let-7a-2-3p
- rno-miR-128-3p
- rno-miR-191a-3p
- rno-miR-191a-5p
- rno-miR-128-2-5p
- rno-miR-34c-5p
- rno-let-7a-5p
- rno-miR-125b-5p
- rno-miR-100-5p
- rno-miR-711
- rno-miR-26a-5p
